# protein monoubiquitination

Organism: Homo sapiens
Source: Harmonizome dataset GO Biological Process Annotations 2023
Set type: biological process
Association: gene-biological process associations from curated gene annotations
Measurement: association by literature curation

Addition of a single ubiquitin group to a protein. (Gene Ontology, GO_0006513)

Genes (48):
KBTBD8, FAAP100, RNF126, RBX1, TRIM41, UBE3D, RNF40, WAC, TRIM21, UBE2O, UBE2W, ZC4H2, ITCH, UBE2T, PEX12, UBE2D3, PRKN, ZNF598, KLHL12, TRIM25, FANCF, TNFSF13B, FANCA, CUL3, FANCB,
MGRN1, RNF20, FANCC, RNF10, RNF220, PEX2, UHRF1, UBE2R2, NEURL1, TOPORS, STUB1, HUWE1, KLHL22, FAAP20, FANCL, FANCG, FANCE, RAG1, TRIM56, MARCHF7, TRIM37, OBI1, RAD18

Link: http://amigo.geneontology.org/amigo/term/GO_0006513
